# GO0030968 endoplasmic reticulum unfolded protein response

Organism: Homo sapiens
Source: miEAA, miRWalk GO mature

microRNAs (141):
hsa-let-7a-5p, hsa-let-7b, hsa-let-7b-5p, hsa-let-7c-5p, hsa-let-7e-5p, hsa-let-7f-5p, hsa-miR-1-3p, hsa-miR-100-5p, hsa-miR-106b-3p, hsa-miR-106b-5p, hsa-miR-10a-5p, hsa-miR-10b-5p, hsa-miR-122-5p, hsa-miR-1226-3p, hsa-miR-1229-3p, hsa-miR-124-3p, hsa-miR-125a-5p, hsa-miR-125b-5p, hsa-miR-127-3p, hsa-miR-128-3p, hsa-miR-1296-5p, hsa-miR-1301-3p, hsa-miR-1304-5p, hsa-miR-130b-3p, hsa-miR-141-3p,
hsa-miR-142-5p, hsa-miR-144-3p, hsa-miR-146a-5p, hsa-miR-148a-3p, hsa-miR-149-5p, hsa-miR-153-3p, hsa-miR-155-5p, hsa-miR-15a-5p, hsa-miR-15b-5p, hsa-miR-16-1-3p, hsa-miR-16-5p, hsa-miR-17-5p, hsa-miR-181a-5p, hsa-miR-181b-5p, hsa-miR-182-5p, hsa-miR-183-5p, hsa-miR-186-5p, hsa-miR-1909-3p, hsa-miR-1909-5p, hsa-miR-191-5p, hsa-miR-192-5p, hsa-miR-193b-3p, hsa-miR-195-5p, hsa-miR-196a-5p, hsa-miR-196b-5p,
hsa-miR-19a-3p, hsa-miR-19b-1-5p, hsa-miR-19b-3p, hsa-miR-200a-3p, hsa-miR-200b-3p, hsa-miR-200c-3p, hsa-miR-204-5p, hsa-miR-20a-3p, hsa-miR-20a-5p, hsa-miR-20b-5p, hsa-miR-21-5p, hsa-miR-210-3p, hsa-miR-214-3p, hsa-miR-215-5p, hsa-miR-218-5p, hsa-miR-22-3p, hsa-miR-221-3p, hsa-miR-222-3p, hsa-miR-223-3p, hsa-miR-23a-3p, hsa-miR-24-3p, hsa-miR-25-3p, hsa-miR-26a-5p, hsa-miR-26b-5p, hsa-miR-27a-3p,
hsa-miR-296-3p, hsa-miR-296-5p, hsa-miR-29b-3p, hsa-miR-29c-3p, hsa-miR-302a-3p, hsa-miR-302c-3p, hsa-miR-30a-5p, hsa-miR-30b-5p, hsa-miR-30c-1-3p, hsa-miR-30c-5p, hsa-miR-31-3p, hsa-miR-32-5p, hsa-miR-320a-3p, hsa-miR-324-3p, hsa-miR-324-5p, hsa-miR-331-3p, hsa-miR-335-5p, hsa-miR-338-3p, hsa-miR-339-5p, hsa-miR-340-5p, hsa-miR-342-3p, hsa-miR-34a-5p, hsa-miR-34b-3p, hsa-miR-361-3p, hsa-miR-361-5p,
hsa-miR-362-3p, hsa-miR-365a-3p, hsa-miR-373-3p, hsa-miR-374b-5p, hsa-miR-375-3p, hsa-miR-378a-3p, hsa-miR-378c, hsa-miR-409-3p, hsa-miR-421, hsa-miR-423-3p, hsa-miR-424-5p, hsa-miR-425-5p, hsa-miR-429, hsa-miR-449a, hsa-miR-455-3p, hsa-miR-484, hsa-miR-500a-5p, hsa-miR-501-5p, hsa-miR-503-5p, hsa-miR-505-3p, hsa-miR-520b-3p, hsa-miR-590-3p, hsa-miR-615-3p, hsa-miR-625-3p, hsa-miR-671-3p,
hsa-miR-7-5p, hsa-miR-744-5p, hsa-miR-760, hsa-miR-766-3p, hsa-miR-769-3p, hsa-miR-877-3p, hsa-miR-877-5p, hsa-miR-9-5p, hsa-miR-92a-3p, hsa-miR-92b-3p, hsa-miR-93-3p, hsa-miR-93-5p, hsa-miR-935, hsa-miR-96-5p, hsa-miR-98-5p, hsa-miR-99a-5p
